GO term: disulfide oxidoreductase activity
Species: Homo sapiens
Database: Gene Ontology annotations
Description: Catalysis of the reaction: substrate with reduced sulfide groups = substrate with oxidized disulfide bonds.
Identifier: GO:0015036
Synonyms: disulphide oxidoreductase activity
Parent terms: is a oxidoreductase activity, acting on a sulfur group of donors
Child terms with annotated genes: protein-disulfide reductase activity (36); glutathione disulfide oxidoreductase activity (6); thiol oxidase activity (6)
Aspect: molecular function
Evidence codes: IBA biological aspect of ancestor; IDA direct assay; IEA electronic annotation; ISS sequence or structural similarity; TAS traceable author statement

Genes annotated directly (9):
- ERO1B (endoplasmic reticulum oxidoreductase 1 beta): enables, IEA
- PDIA2 (protein disulfide isomerase family A member 2): enables, TAS PMID:22013210
- DNAJC10 (DnaJ heat shock protein family (Hsp40) member C10): enables, IEA; ISS
- PDIA3 (protein disulfide isomerase family A member 3): enables, TAS PMID:22013210
- TMX2 (thioredoxin related transmembrane protein 2): enables, IDA PMID:31735293; IBA
- TMX1 (thioredoxin related transmembrane protein 1): enables, IDA PMID:11152479; IDA PMID:22228764; IBA
- TMX4 (thioredoxin related transmembrane protein 4): enables, IBA
- GLRX (glutaredoxin): enables, IEA
- TXNL1 (thioredoxin like 1): enables, IDA PMID:9668102

Further genes annotated to more specific terms (34):
CCS, CHCHD4, CLIC1, CLIC3, COA6, COA7, ERO1A, GFER, GLRX2, GSR, GSTO1, GSTO2, NXN, P4HB, PDIA4, PDIA5, PDIA6, PGK1, QSOX1, QSOX2, SCO2, SELENOT, STAB1, STAB2, TMX3,
TXN, TXN2, TXNDC12, TXNDC17, TXNDC2, TXNDC5, TXNRD1, TXNRD2, TXNRD3
